Disease: combined oxidative phosphorylation deficiency 58
Species: Homo sapiens
Database: Rat Genome Database disease ontology annotations
Description: A combined oxidative phosphorylation deficiency characterized by a wide range of clinical presentations including neonatal lactic acidosis, epileptic encephalopathy, developmental delay and impaired intellectual development with nonspecific changes on brain MRI, or mitochondrial myopathy with a treatable neuromuscular transmission defect and that has material basis in homozygous or compound heterozygous mutation in the TEFM gene on chromosome 17q11.2.
Identifier: DOID:0061399
Synonyms: COXPD58
Parent terms: is a autosomal recessive disease; is a combined oxidative phosphorylation deficiency
Evidence codes: IAGP association of genotype and phenotype

Genes annotated directly (1):
- TEFM (transcription elongation factor, mitochondrial): IAGP from OMIM
